facial nerve motor nucleus
Danio rerio, FishEnrichr library Phenotype GeneRIF

Set type: genes linked to the term through PubMed papers that mention both

Genes (12):
cdh6, cxcl12a, foxa2, hspb1, pcdh17, pcdh19, phox2bb, pknox1.1, prickle1b, pyroxd1, rest, scrib
